Organism: Homo sapiens
Source: miEAA, NPInter precursor

microRNAs (1):
- hsa-mir-29c

microRNA set: ARPC2
